Disease: Osteopetrosis
Species: Homo sapiens
Database: DisGeNET, curated associations
UMLS: C0029454
Class: Disease or Syndrome

Associated genes (5):
- CLCN7 (Cl-/H+ antiporter 7): score 0.50; CTD; 0 papers
- TNFSF11 (TNF superfamily member 11): score 0.50; CTD; 1 papers
- TNFRSF11A (TNF receptor superfamily member 11a): score 0.45; GENOMICS_ENGLAND; 0 papers
- PLEKHM1 (pleckstrin homology and RUN domain containing M1): score 0.45; GENOMICS_ENGLAND; 0 papers
- FERMT3 (FERM domain containing kindlin 3): score 0.31; CTD; 1 papers
